# nucleocytoplasmic carrier activity

Organism: Arabidopsis thaliana
Source: Gene Ontology annotations
Aspect: molecular function
Evidence codes: IMP mutant phenotype

Binding to and carrying a cargo between the nucleus and the cytoplasm by moving along with the cargo. The cargo can be either a RNA or a protein.

Genes annotated directly (2):
- IMPA-2 (importin alpha isoform 2): enables, IMP PMID:37676567
- IMPA-1 (importin alpha isoform 1): enables, IMP PMID:37676567

Further genes annotated to more specific terms (29):
IMPA-8 AT3G08960 XPO1B AT1G66080 MOS6 AT4G38092 FHL IMPA-7 PSD AT5G06120 IMPA-5 AT3G08943 IMPA-9 AT3G59020 IMPA-6 IMPA-4 SAD2 XPO1A AT3G04490 AT5G49305 TRN1 FHY1 AT2G46520 AT3G17340 AT1G12930
MOS14 AT5G53480 AT1G26170 HST

Identifier: GO:0140142
Synonyms: nucleocytoplasmic importin/exportin activity
Parent terms: is a molecular carrier activity
Child terms with annotated genes: nuclear export signal receptor activity (12); nuclear import signal receptor activity (22)
